Organism: Mus musculus
Source: MSigDB 2026.2.Mm, Mammalian Phenotype Ontology

Members (10):
- Ccdc39 (coiled-coil domain containing 39)
- Ccdc65
- Cetn2 (centrin 2)
- Katnip (katanin interacting protein)
- Pdcd6ip (programmed cell death 6 interacting protein)
- Ptpn20 (protein tyrosine phosphatase, non-receptor type 20)
- Rsph9 (radial spoke head 9 homolog (Chlamydomonas))
- Trim71 (tripartite motif-containing 71)
- Trp73 (transformation related protein 73)
- Ulk4 (unc-51-like kinase 4)

Set: MP_ABNORMAL_CEREBROSPINAL_FLUID_PHYSIOLOGY
any functional anomaly of the fluid that the occupies the subarachnoid space and the ventricular system around and inside the brain and spinal cord and/or its suspended elements
Exact source: MP:0021024
